Organism: Homo sapiens
Source: Harmonizome dataset COSMIC Cell Line Gene CNV Profiles
Set type: cell line
Association: gene-cell line associations by copy number variation of gene across cell lines
Measurement: copy number variation by microarray

High copy number (36):
PPP2R2B, TSLP, GPR151, WDR36, STARD4-AS1, TCERG1, NREP, POU4F3, CAMK4, STARD4, RBM27, PRELID2, GRXCR2, PLAC8L1, LARS1, SH3RF2, TRPA1, EYA1, MSC, PSD3, SLC25A46, TMEM232, LOC100289673, MAN2A1, PCAT1,
MIR1206, LOC100132891, MIR1207, MIR1205, MIR1208, SNORA51, LINC02912, CCAT1, POU5F1B, MIR1204, PVT1

Low copy number (1):
- DMD (dystrophin)

Set: CPC-N
disease: carcinoma, small cell (Cell Line Ontology, CLO_0002602)
